# positive regulation of translation in response to stress

Organism: Saccharomyces cerevisiae S288C
Source: Gene Ontology annotations
Aspect: biological process
Evidence codes: IMP mutant phenotype

Any process that activates or increases the frequency, rate or extent of translation as a result of a stimulus indicating the organism is under stress.

Genes annotated directly (3):
- TRL1 (tRNA ligase): involved in, IMP PMID:20844078
- EDC1 (Edc1p): involved in, IMP PMID:19682251
- EDC2 (Edc2p): involved in, IMP PMID:19682251

Further genes annotated to more specific terms (3):
- GCN2 (serine/threonine-protein kinase GCN2)
- GCN1 (Gcn1p)
- GCN20 (putative AAA family ATPase GCN20)

Identifier: GO:0032056
Synonyms: up regulation of translation in response to stress; up-regulation of translation in response to stress; upregulation of translation in response to stress
Parent terms: is a regulation of translation in response to stress; is a positive regulation of translation
Child terms with annotated genes: positive regulation of translational initiation in response to starvation (3)
